GO term: vacuolar proton-transporting V-type ATPase complex
Species: Drosophila melanogaster
Database: Gene Ontology annotations
Description: A proton-transporting two-sector ATPase complex found in the vacuolar membrane, where it acts as a proton pump to mediate acidification of the vacuolar lumen.
Identifier: GO:0016471
Synonyms: vacuolar hydrogen-translocating V-type ATPase complex
Parent terms: is a proton-transporting V-type ATPase complex; part of vacuolar membrane
Child terms with annotated genes: vacuolar proton-transporting V-type ATPase, V0 domain (19); vacuolar proton-transporting V-type ATPase, V1 domain (10)
Aspect: cellular component
Evidence codes: IBA biological aspect of ancestor; IEA electronic annotation; IMP mutant phenotype; ISS sequence or structural similarity

Genes annotated directly (3):
- ATP6AP2 (ATPase H+ transporting accessory protein 2): part of, IMP PMID:29127204; IMP PMID:29995586; ISS
- Vha13 (Vacuolar H[+] ATPase 13kD subunit): part of, IEA
- VhaAC45 (Vacuolar H[+] ATPase AC45 accessory subunit): part of, IMP PMID:29995586

Genes annotated directly: part of, IBA (9):
- Vha100-5 (Vacuolar H[+] ATPase 100kD subunit 5)
- CG9592 (uncharacterized protein)
- CG14671 (uncharacterized protein)
- Vha100-3 (Vacuolar H[+] ATPase 100kD subunit 3)
- VhaAC39-1 (Vacuolar H[+] ATPase AC39 subunit 1)
- Vha100-4 (Vacuolar H[+] ATPase 100kD subunit 4)
- Vha100-2 (Vacuolar H[+] ATPase 100kD subunit 2)
- VhaAC39-2 (Vacuolar H[+] ATPase AC39 subunit 2)
- Vha100-1 (Vacuolar H[+] ATPase 100kD subunit 1)

Further genes annotated to more specific terms (22):
Vha26, Vha16-5, VhaPPA1-2, Vha68-1, CG11269, Vha36-1, VhaM9.7-b, Vha16-2, VhaM9.7-c, VhaM9.7-d, Vha68-2, VhaPPA1-1, Vha14-1, Vha16-3, Vha16-1, Vha16-4, VhaSFD, Vha44, RNASEK, Vha55, Vha68-3, VhaM9.7-a
